Set: TFCP2
Species: Homo sapiens
Database: Harmonizome dataset Pathway Commons Protein-Protein Interactions
Description: transcription factor CP2. This gene encodes a transcription factor that binds the alpha-globin promoter and activates transcription of the alpha-globin gene. The encoded protein regulates erythroid gene expression, plays a role in the transcriptional switch of globin gene promoters, and it activates many other cellular and viral gene promoters. The gene product interacts with certain inflammatory response factors, and polymorphisms of this gene may be involved in the pathogenesis of Alzheimer's disease. [provided by RefSeq, Mar 2010] (NCBI Entrez Gene Database, 7024)
Link: http://www.ncbi.nlm.nih.gov/gene/7024
Set type: interacting protein
Association: protein-protein associations from low-throughput or high-throughput protein-protein interaction data
Measurement: association by data aggregation

Genes (296):
ABL1, ACTR1A, ALYREF, ANAPC10, ANXA2, AP3B1, APBB1, APEX1, APOBEC3B, ARCN1, ARID1A, ARID2, ARL1, ARL8B, ASF1A, ASH2L, ATG16L1, ATG3, ATG5, ATG7, BACH1, BCAS2, BCL7C, BET1, BRCA1,
BRD7, BTAF1, C1orf35, CABIN1, CAD, CALM1, CAMSAP3, CASP8, CCDC59, CDC23, CDC42, CDK2, CDK3, CELF2, CEP55, CFL1, CHAF1A, CHRAC1, CKAP5, CLASP1, CLOCK, CNOT12, COA5, COIL, COL1A1,
COX5B, CPSF6, CSE1L, CTBP1, CTCF, CTPS1, CUL2, DAZAP1, DDX39B, DDX5, DES, DNAJA2, DNAJC9, DNTTIP1, DYNLL2, EHMT1, EHMT2, EIF3A, EMC1, ESRRA, ESS2, FAM120C, FIP1L1, FIS1, FLYWCH1,
GABARAP, GABARAPL2, GATAD2A, GCN1, GFAP, GIPC1, GJA1, GNL3L, GSTP1, GTF2I, GTSE1, H1-3, HDAC1, HDAC2, HECTD1, HEY1, HIKESHI, HMGB1, HMGB2, HMGB3, HMMR, HNRNPA1, HNRNPA2B1, HOXA9, HOXB9,
HOXC8, HOXC9, HPF1, HSP90AA1, HUWE1, IER3IP1, INO80E, IPO5, KIF1B, KLF16, LACRT, LDHB, LENG1, LIMCH1, LSM14A, LSM2, MAP1A, MAP1LC3C, MAP7D2, MAPK1, MAPK14, MAPK8, MARCKS, MARK2, MAZ,
MBD2, MDC1, MDM2, MED30, MED8, MEF2C, MIDEAS, MKI67, MRPS35, MSANTD4, MSX1, MTA3, MTCL3, MVP, MYH10, MYL12A, MYL6, MZT2B, NACA, NAV3, NCOR1, NEDD9, NEFM, NFATC2, NFIA,
NFIC, NGEF, NOM1, NR2F1, NR2F2, NR2F6, NUP155, NUP50, OSBPL8, OXCT1, PARP2, PCNA, PDCD6, PDCD7, PHF1, PIK3C3, PIK3CB, PKNOX1, PLS3, POLE2, POLR2A, PPIL1, PPP6R3, PRC1, PRDM16,
PRMT1, PRPF19, PRPF31, PTBP3, PXN, RAB10, RAB1A, RAB23, RAB8B, RABAC1, RAC3, RAD50, RAE1, RAN, RB1CC1, RBBP6, RBFOX2, RBM39, RCBTB1, RER1, RNF2, RNPC3, RPL11, RPL30, RPL35A,
RPL38, RPRD1A, RPS10, RPS11, RPS14, RPS19BP1, RPS24, RPS27, RPS28, RPS4X, RPS7, S100A8, SACK1D, SAP130, SEC16A, SEC24B, SEPTIN9, SERINC1, SERPINE1, SF3A1, SF3B5, SIN3A, SIN3B, SKA3, SMAD2,
SMARCA5, SMARCB1, SMARCC2, SMARCE1, SNAP29, SNRNP35, SNRPA, SNRPE, SNX3, SP1, SP3, SRI, SRP19, SSBP1, SSRP1, SUMO2, SYT1, TAF15, TARDBP, TCEAL2, TERF2, TERF2IP, TF, TFAP4, TFCP2L1,
THOC2, THYN1, TIA1, TIMM44, TMED10, TMPO, TNPO1, TNPO2, TNRC6C, TOPBP1, TP53, TRIM33, TRIP11, TTF2, TUBA1A, TUBA1C, TUBB, TXN, UBC, UBP1, UHRF2, UPF1, UPF2, USF2, USP11,
VAT1, VRK1, WDR41, WDR48, WIZ, XPO1, XPO5, XRCC5, YEATS2, YIPF1, YKT6, YWHAZ, YY1, ZBTB7A, ZBTB7B, ZHX3, ZMAT5, ZNF335, ZNF462, ZNF768, ZZZ3
